# Phase 2 - plateau phase

Organism: Homo sapiens
Source: Harmonizome dataset Reactome Pathways 2024
Set type: pathway
Association: protein-pathway associations from curated pathways
Measurement: association by literature curation

Genes (15):
CACNA2D2, CACNA1C, AKAP9, KCNQ1, KCNE3, CACNB2, KCNE1, KCNE2, KCNE5, CACNG8, KCNE4, CACNB1, CACNG7, CACNG4, CACNG6

Link: https://reactome.org/PathwayBrowser/#/R-HSA-5576893
